hair follicle placode formation
Rattus norvegicus, Gene Ontology annotations

The developmental process in which a hair placode forms. An hair follicle placode is a thickening of the ectoderm that will give rise to the hair follicle bud.

Identifier: GO:0060789
Parent terms: is a ectodermal placode formation; part of hair follicle development
Aspect: biological process
Evidence codes: IEA electronic annotation; ISO sequence orthology

Genes annotated directly (5):
- Eda (ectodysplasin-A): acts upstream of or within, ISO
- Ctnnb1 (catenin beta 1): acts upstream of or within, ISO
- Hdac2 (histone deacetylase 2): involved in, ISO
- Gnas (GNAS complex locus): involved in, ISO
- Hdac1 (histone deacetylase 1): involved in, IEA; ISO
